Organism: Homo sapiens
Source: Harmonizome dataset GeneSigDB Published Gene Signatures
Set type: PubMedID
Association: gene-PubMedID associations by PubMedID of publication reporting gene signature
Measurement: association by data aggregation

Genes (37):
ACTN1, B4GALT1, BCL2, BCL6, BMP6, CAT, CCL3, CCN2, CCND2, COL3A1, CRLS1, DRP2, FN1, GCSAM, HLA-DPA1, HLA-DQA1, HLA-DRA, HLA-DRB1, HTR2B, LMO2, MAP1B, MYC, NPM3, NR4A3, OVGP1,
PDCD4, PDE4B, PIEZO1, PLAU, PRKCB, PRKCG, SERPINA9, SLC25A13, SOD2, TBP, TLE1, ZNF212

Gene list: 18544678-Table1
Study: PMID:18544678
Link: http://genesigdb.org/genesigdb/signaturedetail.jsp?signatureId=18544678-Table1
